Heart Failure, Right-Sided
Homo sapiens, DisGeNET, curated associations

UMLS: C0235527
Class: Disease or Syndrome

Associated genes (110):
- CRP (C-reactive protein): score 0.32; CTD; 1 papers
- EDN1 (endothelin 1): score 0.32; CTD; 7 papers
- PPARG (peroxisome proliferator activated receptor gamma): score 0.32; CTD; 1 papers
- AGT (angiotensinogen): score 0.31; CTD; 3 papers
- AGTR1 (angiotensin II receptor type 1): score 0.31; CTD; 3 papers
- ACE (angiotensin I converting enzyme): score 0.31; CTD; 1 papers
- HTR2B (5-hydroxytryptamine receptor 2B): score 0.31; CTD; 1 papers
- NR3C2 (nuclear receptor subfamily 3 group C member 2): score 0.31; CTD; 2 papers
- TNF (tumor necrosis factor): score 0.31; CTD; 5 papers
- VWF (von Willebrand factor): score 0.31; CTD; 1 papers
- ACACA (acetyl-CoA carboxylase alpha): score 0.30; CTD; 1 papers
- ACADS (acyl-CoA dehydrogenase short chain): score 0.30; CTD; 1 papers
- ACLY (ATP citrate lyase): score 0.30; CTD; 1 papers
- ADRA2C (adrenoceptor alpha 2C): score 0.30; CTD; 1 papers
- ADRB1 (adrenoceptor beta 1): score 0.30; CTD; 5 papers
- ADRB3 (adrenoceptor beta 3): score 0.30; CTD; 2 papers
- GRK2 (G protein-coupled receptor kinase 2): score 0.30; CTD; 1 papers
- ALB (albumin): score 0.30; CTD; 1 papers
- APCS (amyloid P component, serum): score 0.30; CTD; 1 papers
- APOC1 (apolipoprotein C1): score 0.30; CTD; 1 papers
- ATP1A3 (ATPase Na+/K+ transporting subunit alpha 3): score 0.30; CTD; 1 papers
- ATP2A1 (ATPase sarcoplasmic/endoplasmic reticulum Ca2+ transporting 1): score 0.30; CTD; 1 papers
- ATP2A2 (ATPase sarcoplasmic/endoplasmic reticulum Ca2+ transporting 2): score 0.30; CTD; 1 papers
- AVP (arginine vasopressin): score 0.30; CTD; 1 papers
- AVPR2 (arginine vasopressin receptor 2): score 0.30; CTD; 1 papers
- CAT (catalase): score 0.30; CTD; 1 papers
- CIDEA (cell death inducing DFFA like effector a): score 0.30; CTD; 1 papers
- CS (citrate synthase): score 0.30; CTD; 1 papers
- CSF2 (colony stimulating factor 2): score 0.30; CTD; 1 papers
- CSF3 (colony stimulating factor 3): score 0.30; CTD; 1 papers
- CCN2 (cellular communication network factor 2): score 0.30; CTD; 1 papers
- CYBB (cytochrome b-245 beta chain): score 0.30; CTD; 1 papers
- CFD (complement factor D): score 0.30; CTD; 1 papers
- EDNRA (endothelin receptor type A): score 0.30; CTD; 1 papers
- EDNRB (endothelin receptor type B): score 0.30; CTD; 1 papers
- EPHX2 (epoxide hydrolase 2): score 0.30; CTD; 1 papers
- FASN (fatty acid synthase): score 0.30; CTD; 1 papers
- GATM (glycine amidinotransferase): score 0.30; CTD; 1 papers
- GCG (glucagon): score 0.30; CTD; 1 papers
- MSTN (myostatin): score 0.30; CTD; 1 papers
- GPX4 (glutathione peroxidase 4): score 0.30; CTD; 1 papers
- CXCL2 (C-X-C motif chemokine ligand 2): score 0.30; CTD; 1 papers
- GSK3B (glycogen synthase kinase 3 beta): score 0.30; CTD; 1 papers
- NRG1 (neuregulin 1): score 0.30; CTD; 1 papers
- HIF1A (hypoxia inducible factor 1 subunit alpha): score 0.30; CTD; 1 papers
- HMOX1 (heme oxygenase 1): score 0.30; CTD; 1 papers
- HSPB1 (heat shock protein family B (small) member 1): score 0.30; CTD; 1 papers
- IFNG (interferon gamma): score 0.30; CTD; 2 papers
- IL1B (interleukin 1 beta): score 0.30; CTD; 1 papers
- IL6 (interleukin 6): score 0.30; CTD; 2 papers
- CXCL8 (C-X-C motif chemokine ligand 8): score 0.30; CTD; 1 papers
- INS (insulin): score 0.30; CTD; 1 papers
- ITGB1 (integrin subunit beta 1): score 0.30; CTD; 1 papers
- NFE2L2 (NFE2 like bZIP transcription factor 2): score 0.30; CTD; 1 papers
- NOS2 (nitric oxide synthase 2): score 0.30; CTD; 1 papers
- NOS3 (nitric oxide synthase 3): score 0.30; CTD; 2 papers
- NPPA (natriuretic peptide A): score 0.30; CTD; 4 papers
- NPPB (natriuretic peptide B): score 0.30; CTD; 13 papers
- NPR1 (natriuretic peptide receptor 1): score 0.30; CTD; 1 papers
- OLR1 (oxidized low density lipoprotein receptor 1): score 0.30; CTD; 1 papers
- PEBP1 (phosphatidylethanolamine binding protein 1): score 0.30; CTD; 1 papers
- SERPINE1 (serpin family E member 1): score 0.30; CTD; 1 papers
- PCK1 (phosphoenolpyruvate carboxykinase 1): score 0.30; CTD; 1 papers
- PDGFRA (platelet derived growth factor receptor alpha): score 0.30; CTD; 1 papers
- PDPK1 (3-phosphoinositide dependent protein kinase 1): score 0.30; CTD; 1 papers
- PIK3CG (phosphatidylinositol-4,5-bisphosphate 3-kinase catalytic subunit gamma): score 0.30; CTD; 1 papers
- PLAT (plasminogen activator, tissue type): score 0.30; CTD; 1 papers
- POMC (proopiomelanocortin): score 0.30; CTD; 2 papers
- PON1 (paraoxonase 1): score 0.30; CTD; 1 papers
- PPP1R1A (protein phosphatase 1 regulatory inhibitor subunit 1A): score 0.30; CTD; 1 papers
- PRKAR2B (protein kinase cAMP-dependent type II regulatory subunit beta): score 0.30; CTD; 1 papers
- MAP2K7 (mitogen-activated protein kinase kinase 7): score 0.30; CTD; 1 papers
- PRL (prolactin): score 0.30; CTD; 1 papers
- PTH (parathyroid hormone): score 0.30; CTD; 1 papers
- PTGS1 (prostaglandin-endoperoxide synthase 1): score 0.30; CTD; 1 papers
- PTGS2 (prostaglandin-endoperoxide synthase 2): score 0.30; CTD; 1 papers
- RAC1 (Rac family small GTPase 1): score 0.30; CTD; 1 papers
- RBP4 (retinol binding protein 4): score 0.30; CTD; 1 papers
- REN (renin): score 0.30; CTD; 3 papers
- CCL2 (C-C motif chemokine ligand 2): score 0.30; CTD; 1 papers
- SLC9A1 (solute carrier family 9 member A1): score 0.30; CTD; 1 papers
- SOD1 (superoxide dismutase 1): score 0.30; CTD; 1 papers
- SOD2 (superoxide dismutase 2): score 0.30; CTD; 5 papers
- SOD3 (superoxide dismutase 3): score 0.30; CTD; 1 papers
- SOX4 (SRY-box transcription factor 4): score 0.30; CTD; 1 papers
- TLR2 (toll like receptor 2): score 0.30; CTD; 1 papers
- TNFRSF1A (TNF receptor superfamily member 1A): score 0.30; CTD; 1 papers
- TNNT2 (troponin T2, cardiac type): score 0.30; CTD; 2 papers
- UCP1 (uncoupling protein 1): score 0.30; CTD; 1 papers
- VEGFA (vascular endothelial growth factor A): score 0.30; CTD; 2 papers
- XDH (xanthine dehydrogenase): score 0.30; CTD; 1 papers
- NRIP1 (nuclear receptor interacting protein 1): score 0.30; CTD; 1 papers
- ADIPOQ (adiponectin, C1Q and collagen domain containing): score 0.30; CTD; 2 papers
- HAND2 (heart and neural crest derivatives expressed 2): score 0.30; CTD; 1 papers
- ROCK2 (Rho associated coiled-coil containing protein kinase 2): score 0.30; CTD; 1 papers
- GDF15 (growth differentiation factor 15): score 0.30; CTD; 1 papers
- FBLN5 (fibulin 5): score 0.30; CTD; 1 papers
- PPARGC1A (PPARG coactivator 1 alpha): score 0.30; CTD; 2 papers
- DSTN (destrin, actin depolymerizing factor): score 0.30; CTD; 1 papers
- SIRT1 (sirtuin 1): score 0.30; CTD; 1 papers
- BAMBI (BMP and activin membrane bound inhibitor): score 0.30; CTD; 1 papers
- NOX1 (NADPH oxidase 1): score 0.30; CTD; 1 papers
- NOX4 (NADPH oxidase 4): score 0.30; CTD; 1 papers
- GHRL (ghrelin and obestatin prepropeptide): score 0.30; CTD; 1 papers
- RETN (resistin): score 0.30; CTD; 1 papers
- TBX20 (T-box transcription factor 20): score 0.30; CTD; 1 papers
- ELOVL6 (ELOVL fatty acid elongase 6): score 0.30; CTD; 1 papers
- FIP1L1 (factor interacting with PAPOLA and CPSF1): score 0.30; CTD; 1 papers
- KAT8 (lysine acetyltransferase 8): score 0.30; CTD; 1 papers
- UCN2 (urocortin 2): score 0.30; CTD; 1 papers
